Organism: Caenorhabditis elegans
Source: ChIP-Atlas target genes
Method: ChIP-seq peaks within 1 kb of the transcription start site, averaged over public experiments; at most 1,000 genes are listed

Genes ranked by mean peak score (352):
C26H9A.3, Y51B9A.5, Y80D4G.2, trf-2, K08D8.6, K08D8.1, Y57G11C.8, Y8A9A.2, Y62E10A.3, Y23H5B.3, clec-223, sre-47, clec-9, fbxa-75, age-1, Y61B8B.3, clc-23, nhr-141, slc-17.6, elk-2, Y1A5A.1, C36E8.6, W07G1.1, scrm-6, Y53F4B.26,
asp-19, C17H11.4, algn-7, C09B9.7, fbxa-221, rgs-8.2, F14F7.5, sws-1, mrps-35, F23C8.7, cpt-3, F02E11.7, Y116F11B.17, C55C3.8, zig-9, pph-5, Y47H10A.4, clec-122, Y51A2B.5, Y51A2B.4, etfr-1, npr-23, Y43F8B.23, rol-1, Y43F4A.4,
Y51F10.4, agns-1, ins-19, Y43F8A.2, C16C8.10, laat-1, F19B6.3, Y50D4A.1, clec-250, srx-125, Y39B6A.7, otpl-1, ZK1053.2, Y10G11A.1, fre-1, C53C11.4, Y106G6E.8, Y73F4A.1, ZK1010.5, Y46G5A.36, Y48E1C.2, Y69H2.17, Y62E10A.13, AH10.2, nhr-121,
srw-84, ztf-22, M01H9.5, pot-3, ttr-57, F46B3.23, lin-42, clec-42, clec-246, ints-5, nssp-50, ztf-20, cdk-14, F21H12.3, fbxa-12, daf-2, Y105C5A.10, F52G2.3, F14F8.8, gtf-2F2, B0524.5, saeg-1, Y54G11A.3, F08A8.8, nprt-1,
C39B5.5, Y39B6A.43, T23E1.1, C54E4.12, nhr-247, ptc-1, eri-5, irld-1, H39E23.3, D1005.6, pqn-83, srh-246, cht-4, Y53F4B.7, K12C11.3, math-38, Y39B6A.13, spe-15, gst-25, ZC395.11, F09C6.16, spe-6, Y66D12A.21, emb-4, rgs-4,
clec-12, nhr-80, F39G3.4, lsy-22, frm-5.2, sre-43, srx-23, fbxb-106, pck-2, rgs-8.1, W03D8.3, oac-12, Y41D4B.15, bed-1, lin-65, T16D1.1, Y17D7C.2, F54F11.1, Y66D12A.24, afd-1, K07D4.2, Y43F8C.13, grl-15, fbxa-89, Y75B8A.18,
mca-3, Y82E9BL.18, F53F10.1, R11A5.6, B0238.9, F53B6.7, F53B6.4, srlf-29, F28F9.3, ZK930.4, neto-1, pei-2, Y48C3A.5, swsn-1, clec-113, pigw-1, nep-18, lin-8, F35C5.3, xxxp-1, T06A4.3, T06A4.1, Y105E8A.1, str-52, srbc-20,
Y105C5A.15, hsd-1, ptp-5.3, kcnl-1, hasp-2, thoc-7, irld-32, F36D1.5, F36D1.10, clec-145, C01A2.2, Y22D7AL.11, math-1, bath-24, grl-23, ceh-9, T23E1.3, pugs-8, BE10.5, BE10.3, C06H5.6, egl-4, Y41E3.13, mps-3, gbb-2,
grl-25, mig-1, C01F1.5, Y32G9B.1, Y40B10A.9, fbxa-139, C50E10.1, srj-38, K12H6.6, W04A8.9, W04A8.5, ephx-1, C14B4.2, nhr-225, lido-13, Y49F6B.9, taco-1, T26C11.2, nphp-2, top-3A, sri-67, clec-260, Y52B11A.8, rfip-2, Y71G12B.3,
sre-46, fbxb-64, clec-114, gtnt-15, F44F4.3, Y18H1A.15, Y50D7A.13, Y50D7A.1, col-52, B0454.5, C03H5.5, glh-2, F55B11.5, C55B7.11, cisd-3.2, Y67D2.5, zyg-8, ZC262.4, E01G4.3, srbc-77, T08B2.4, Y45G12C.1, ndx-2, W02G9.4, wht-8,
tbx-34, epic-2, cup-14, catp-1, reps-1, rad-54.B, Y39B6A.37, lido-7, col-48, tmem-120, wago-10, Y116A8B.4, madf-6, cpg-23, B0454.26, T26C12.1, Y43F8C.11, clec-146, smr-1, F49H6.8, F49H6.5, F49H6.12, nhr-226, nhr-115, math-7,
Y92H12BL.4, F35F11.2, ssl-1, C10C6.7, sop-2, pqn-92, Y69A2AR.16, Y38F2AR.3, Y60C6A.2, Y60C6A.1, W09B7.3, F07B7.14, Y38F2AR.10, Y69A2AR.19, faxc-2, Y73F8A.15, gtnt-27, Y47G6A.13, cyp-33C2, Y38E10A.8, H34I24.2, gly-4, alh-7, nhr-122, pugs-10,
Y92H12A.2, C03H5.3, Y53F4B.23, srh-8, gsa-1, C31C9.7, cacn-1, Y43F8B.1, K09E4.1, C06E4.5, sri-40, famp-1, C45G9.4, zip-12, Y75B8A.63, srw-85, sre-29, pqn-27, Y61A9LA.12, Y48G10A.1, K01A6.8, col-86, top-3B, srd-50, tdrd-3,
plx-1, gst-28, clec-20, F16H6.4, fbxa-153, clx-1, abu-2, srw-79, Y71G12B.31, F36D1.15, F16H6.9, hrg-6, W04A8.3, ttr-25, ttr-24, dct-13, zip-1, Y32B12B.8, Y32B12B.1, Y71G12B.30, eif-4A3, Y43F8C.5, T22F7.3, Y39E4B.13, Y48C3A.18,
str-148, gtnt-17

Factor: cec-5 (Chromo domain-containing protein)
